Organism: Mus musculus
Source: Alliance of Genome Resources disease annotations
Further genes annotated only to more specific terms: 597
Evidence codes: IEA electronic annotation

Associated genes (2):
- Lgr4 (leucine-rich repeat-containing G protein-coupled receptor 4): implicated via orthology, IEA based on LGR4 (Hsa)
- Lhcgr (luteinizing hormone/choriogonadotropin receptor): implicated via orthology, IEA based on LHCGR (Hsa)

Disease: gonadal disease
An endocrine system disease that is located in the gonads.
Identifier: DOID:2277
Synonyms: gonadal disorder; gonadal disorders
Parent terms: is a endocrine system disease
Child terms with annotated genes: ovarian disease (429); disorder of sexual development (116); hypogonadism (103); testicular disease (107); Precocious Puberty (4)
